isolated microphthalmia 2
Xenopus tropicalis, Alliance of Genome Resources disease annotations

An isolated microphthalmia characterized by autosomal recessive inheritance of bilateral profound microphthalmia without associated anomalies and with normal intelligence that has material basis in homozygous mutation in the CHX10 gene on chromosome 14q24.

Identifier: DOID:0060839
Synonyms: isolated clinical anophthalmia; MCOP2
Parent terms: is a autosomal recessive disease; is a isolated microphthalmia
Evidence codes: IEA electronic annotation

Associated genes (1):
- vsx2 (visual system homeobox 2): implicated via orthology, IEA based on VSX2 (Hsa)
